Set: Sphingolipid metabolism integrated pathway
Species: Homo sapiens
Database: Harmonizome dataset WikiPathways Pathways 2024
Link: https://www.wikipathways.org/pathways/WP4726.html
Set type: pathway
Association: protein-pathway associations from curated pathways
Measurement: association by literature curation

Genes (26):
- PLPP3 (phospholipid phosphatase 3)
- SGPP1 (sphingosine-1-phosphate phosphatase 1)
- CERS2 (ceramide synthase 2)
- SPTLC1 (serine palmitoyltransferase long chain base subunit 1)
- CERS5 (ceramide synthase 5)
- PLPP2 (phospholipid phosphatase 2)
- KDSR (3-ketodihydrosphingosine reductase)
- SMPD1 (sphingomyelin phosphodiesterase 1)
- CERK (ceramide kinase)
- CERS6 (ceramide synthase 6)
- SPTLC2 (serine palmitoyltransferase long chain base subunit 2)
- SGMS1 (sphingomyelin synthase 1)
- PLPP1 (phospholipid phosphatase 1)
- CERS1 (ceramide synthase 1)
- CERS4 (ceramide synthase 4)
- ASAH1 (N-acylsphingosine amidohydrolase 1)
- SGMS2 (sphingomyelin synthase 2)
- UGCG (UDP-glucose ceramide glucosyltransferase)
- SGPL1 (sphingosine-1-phosphate lyase 1)
- CERS3 (ceramide synthase 3)
- DEGS2 (delta 4-desaturase, sphingolipid 2)
- SPHK2 (sphingosine kinase 2)
- DEGS1 (delta 4-desaturase, sphingolipid 1)
- SGPP2 (sphingosine-1-phosphate phosphatase 2)
- SPHK1 (sphingosine kinase 1)
- UGT8 (UDP glycosyltransferase 8)
